Organism: Rattus norvegicus
Source: Rat Genome Database disease ontology annotations
Evidence codes: ISO sequence orthology

Genes annotated directly (1):
- Cog2 (component of oligomeric golgi complex 2): ISO from OMIM; ISO from ClinVar PMID:17576681

Disease: congenital disorder of glycosylation type IIq
A congenital disorder of glycosylation type II that has material basis in an autosomal recessive mutation of the COG2 gene on chromosome 1q42.2.
Identifier: DOID:0070269
Synonyms: CDG2Q; CDG IIq; CDGIIq; COG2-CDG; COG2-related congenital disorder of glycosylation; congenital disorder of glycosylation type 2Q
Parent terms: is a congenital disorder of glycosylation type II; is a autosomal recessive disease
